Organism: Homo sapiens
Source: Enrichr library PhenGenI Association 2021
Set type: genes mapped to variants associated with a trait
Resource: https://www.ncbi.nlm.nih.gov/gap/phegeni

Genes (53):
BLK BTBD1 CAMK1D CCDC197 CD40 CDH22 CENPU COL24A1 COQ8B CPNE4 CRP CSMD1 CSMD2 FAM167A FCGR2A FHAD1 GRIN3A GRK5 HLA-DOB HLA-DQB2 ITPKC KCNN2 LOC101927078 LOC101928697 LOC728805
MACROD2 MDGA1 MED30 MESP2 MIA MIA-RAB4B MRPS22 MYO3B NAALADL2 NAV2 NEBL NRXN3 OMA1 PELI1 PISRT1 PPM1L RPL13P2 RPL27P2 SETBP1 SSTR1 TECRL TMTC2 TSHZ2 TTC6 TUBA3C
VKORC1P2 ZFHX3 ZNF618

Gene set: Mucocutaneous Lymph Node Syndrome
